# SOX15 (SRY-box transcription factor 15)

Organism: Homo sapiens
Source: ChEA3 tissue library, retina
Content: genes co-expressed with the factor in samples of this tissue

Co-expressed genes (300):
TFPT, TECR, RHBDD2, PEX39, ATP6V1F, ALKBH7, CHMP2A, NAA38, NDUFA3, GARIN5A, SLC25A11, RAB11B, VEGFB, MLST8, IDH3G, C1orf122, ABHD14A, DDRGK1, PMVK, LHPP, NUDT16L1, POLR2I, BLOC1S1, NDUFA11, ZNF358,
UQCR11, EDF1, COA3, LRRC73, NDUFAF3, TXN2, VPS25, FIZ1, PNKD, GPR137, ATP6V0C, TBC1D17, MRPL40, SCAND1, SMDT1, INAFM1, NDUFS8, C19orf53, TMEM175, CHCHD10, THTPA, MICOS13, PAQR4, NDUFB7, GOT2,
RANGRF, PPP1R7, ATP5F1D, RNASEK, COX5B, TMEM141, TMEM9, SGTA, ATP5ME, TCEA2, WBP1, GRINA, UBL7, NRSN2, COX6B1, WBP2, SLC25A23, WFS1, NDUFB10, MRPL34, ZBTB45, SPAG7, ERG28, TMEM219, DYNLRB1,
TMEM230, COPS7A, SLC35A4, TOMM7, SLC16A11, PRAF2, PHYHD1, ATP6AP1, DEXI, TNFSF13, TMEM94, AIP, ATP6V0B, TRAPPC6A, PCIF1, BAD, RABAC1, RPS15, TRMT112, ZNF428, NDUFA13, UQCR10, SLC13A2, SELENOW, MRPL43,
GET3, CFAP184, TCTA, NDUFA8, SLC6A8, EHD3, DBP, DPM3, STX5, RAB4B, DNAL4, MAPK3, NAT14, ZNF574, ASMTL, CDIPT, DCTN3, COX4I1, AK1, NDUFS7, SLC38A3, UQCRQ, RP11-34P13.15, CA11, DEAF1,
DYRK1B, PDK2, PEMT, DMRTC1B, BBLN, BABAM2, NDUFB3, ATP5PF, PPDPF, MPP2, ZNF784, GORASP2, MPV17L2, FBRS, BACC1, COPS9, PEF1, NDUFB9, LMF1, MRPL20, DCAKD, TMEM222, PIERCE1, MED16, HSPB6,
COX14, RNF167, STARD10, VPS28, CC2D1A, PCP4, DGCR6L, COX17, SEZ6L2, ZER1, ROMO1, TNK1, C16orf86, LKAAEAR1, B3GAT3, TMEM9B, APOE, ARID5A, GPR108, TMEM143, PPP1R11, MEA1, DEDD2, VPREB3, FN3K,
TEX264, TMEM38A, USF2, RNF181, RABGGTA, ATG13, ASPNAT, ACO2, PIP5K1C, MRPL54, SUMO3, AC004754.3, BTBD2, FGFRL1, TSTD1, LYRM9, BSCL2, LENG1, CLPTM1, IFI27L2, AKR7A2, CCDC9, WDR83, CYSTM1, NDUFA6,
CNMD, NDUFA7, GSK3A, STUB1, ATP5IF1, OCEL1, NECAB3, CAMSAP3, MRPL53, ARL2, SEC14L2, DRD4, HCST, SNTA1, LAMTOR5, MORN5, LCMT1, ZNF362, SLC45A4, MPND, PET100, B4GAT1, FIS1, ECSIT, YJU2,
TIMM17B, ESS2, FLYWCH1, MYH14, IQSEC3, AURKAIP1, CDK2AP2, CLDN3, GEMIN7, TMEM256, PKIG, IPO13, ATP5MK, BTD, CHMP6, LAMTOR4, ZNF768, NAPA, NENF, SYVN1, EMC7, THAP7, CERS4, CLCNKA, NDUFS2,
GAMT, MIEN1, IP6K1, AC006538.4, GPS2, SAMM50, TRAPPC9, DNAJC4, RP11-195F19.5, SLC61A1, MT-ND3, MYG1, SPHK2, RTL8C, NPAS1, SLC25A6, NEDD8, MARCHF2, EIF3K, EMC9, ARFIP2, HDAC11, CIC, RNF208, SMIM29,
NR1H2, ATP5MG, SPACA9, SCAMP3, AC007325.4, OTUB1, C6orf136, RARA, ZMYND12, ABHD8, PTGDS, BSG, RP11-81A22.5, CHCHD5, EPHX1, MLLT1, ALDOA, LAMTOR1, ETV2, OSBPL1A, SMIM26, ZNF444, TOM1, POMGNT2, LYPLA2
